thiamine-containing compound metabolic process
Xenopus laevis, Gene Ontology annotations

The chemical reactions and pathways involving thiamine (vitamin B1), and compounds derived from it.

Identifier: GO:0042723
Synonyms: thiamin and derivative metabolic process; thiamin and derivative metabolism; thiamin-containing compound metabolic process; thiamine and derivative metabolic process; thiamine and derivative metabolism; thiamine-containing compound metabolism
Parent terms: is a sulfur compound metabolic process; is a pyrimidine-containing compound metabolic process
Child terms with annotated genes: thiamine metabolic process (3); thiamine diphosphate metabolic process (1); thiamine-containing compound biosynthetic process (1)
Aspect: biological process
Evidence codes: IEA electronic annotation

Genes annotated directly (1):
- slc25a19.L (solute carrier family 25 (mitochondrial thiamine pyrophosphate carrier), member 19 L homeolog): acts upstream of or within, IEA

Further genes annotated to more specific terms (3):
tpk1.L, thtpa.S, thtpa.L
